Gene list: single strand break repair (GO:0000012)
Species: Drosophila melanogaster
Database: FlyEnrichr library GO Biological Process GeneRIF Predicted zscore
Set type: genes predicted for the term from their co-expression with genes already linked to it

Genes (44):
- Ranbp21 (Ranbp21)
- PolH (DNA polymerase eta)
- dx (deltex)
- Cenp-C (Centromeric protein-C)
- PolD1 (DNA polymerase delta subunit 1)
- Acf (ATP-dependent chromatin assembly factor large subunit)
- slpr (slipper)
- mei-41 (meiotic 41)
- Spc105R (Spc105-related)
- Nup358 (Nucleoporin 358kD)
- Nup154 (Nucleoporin 154kD)
- bin3 (bicoid-interacting protein 3)
- rod (rough deal)
- woc (without children)
- Scm (Sex comb on midleg)
- cmet (CENP-meta)
- Capr (Caprin)
- msl-1 (male-specific lethal 1)
- pds5 (precocious dissociation of sisters 5)
- Hira (hira)
- Girdin (girdin)
- rin (rasputin)
- Ge-1 (Ge-1)
- nito (spenito)
- msk (moleskin)
- msps (mini spindles)
- mu2 (mutator 2)
- hang (hangover)
- Sym (Symplekin)
- Mgtor (Megator)
- mus101 (mutagen-sensitive 101)
- yem (yemanuclein)
- Dcr-1 (Dicer-1)
- Nup98-96 (Nucleoporin 98-96kD)
- Nup153 (Nucleoporin 153kD)
- del (deadlock)
- Polr2A (RNA polymerase II subunit A)
- asp (abnormal spindle)
- E(bx) (Enhancer of bithorax)
- rig (rigor mortis)
- ADD1 (ADD domain-containing protein 1)
- Sas-4 (Spindle assembly abnormal 4)
- Bub1 (Bub1 kinase)
- srl (spargel)
